PMC5894988-pone.0194098.s003.xlsx-MultCaCa AR-Gene AR
Homo sapiens, Enrichr library Rummagene transcription factors

Study: PMC5894988
Set type: gene sets mined from supplementary tables of open-access papers
Resource: https://rummagene.com/

Genes (20):
- ATM (ATM serine/threonine kinase)
- SH2B3 (SH2B adaptor protein 3)
- ERCC5 (ERCC excision repair 5, endonuclease)
- ERCC3 (ERCC excision repair 3, TFIIH core complex helicase subunit)
- MUTYH (mutY DNA glycosylase)
- WRN (WRN RecQ like helicase)
- FANCC (FA complementation group C)
- BRIP1 (BRCA1 interacting DNA helicase 1)
- BLM (BLM RecQ like helicase)
- DDB2 (damage specific DNA binding protein 2)
- RECQL4 (RecQ like helicase 4)
- FANCM (FA complementation group M)
- NTHL1 (nth like DNA glycosylase 1)
- FANCA (FA complementation group A)
- ERCC4 (ERCC excision repair 4, endonuclease catalytic subunit)
- FANCF (FA complementation group F)
- SLCO2A1 (solute carrier organic anion transporter family member 2A1)
- RAD51C (RAD51 paralog C)
- FANCI (FA complementation group I)
- FANCD2 (FA complementation group D2)
